GOMF_TORC2_COMPLEX_BINDING
Mus musculus, MSigDB 2026.2.Mm, GO molecular function

TORC2 complex binding

Exact source: GO:1904841

Members (5):
Sirt6 Nckap1l Akt1 Armh4 Rpl23a
